GO term: racemase and epimerase activity, acting on carbohydrates and derivatives
Species: Bos taurus
Database: Gene Ontology annotations
Description: Catalysis of a reaction that alters the configuration of one or more chiral centers in a carbohydrate molecule.
Identifier: GO:0016857
Parent terms: is a racemase and epimerase activity
Child terms with annotated genes: UDP-N-acetylglucosamine 4-epimerase activity (1); UDP-glucose 4-epimerase activity (1); aldose 1-epimerase activity (1); D-ribulose-phosphate 3-epimerase activity (1); UDP-N-acetylglucosamine 2-epimerase activity (1); L-fucose mutarotase activity (1); heparosan-N-sulfate-glucuronate 5-epimerase activity (1); chondroitin-glucuronate 5-epimerase activity (2); glucose-6-phosphate 1-epimerase activity (1); N-acylglucosamine 2-epimerase activity (1)
Aspect: molecular function
Evidence codes: IBA biological aspect of ancestor; IDA direct assay; IEA electronic annotation; ISS sequence or structural similarity

Genes annotated directly (4):
- FUOM (fucose mutarotase): enables, ISS; IBA
- GLCE (glucuronic acid epimerase): enables, IDA PMID:9346972; IEA
- GPI (glucose-6-phosphate isomerase): enables, ISS
- RPE (ribulose-5-phosphate-3-epimerase): enables, IEA

Further genes annotated to more specific terms (6):
RENBP, GNE, DSE, GALE, DSEL, GALM
